# DL-TBOA

Organism: Homo sapiens
Source: Probes & Drugs

Targets (12):
- SLC1A1 (solute carrier family 1 member 1): inhibitor; biochemical pActivity 5.1; cellular pActivity 5.29
- SLC1A7 (solute carrier family 1 member 7): inhibitor; biochemical pActivity 5.5
- CYP1A2 (cytochrome P450 family 1 subfamily A member 2): biochemical pActivity 4.5
- CYP2D6 (cytochrome P450 family 2 subfamily D member 6 (gene/pseudogene)): biochemical pActivity 5.1
- CYP2C9 (cytochrome P450 family 2 subfamily C member 9): biochemical pActivity 5.0
- MEN1 (menin 1): biochemical pActivity 4.4
- CYP2C19 (cytochrome P450 family 2 subfamily C member 19): biochemical pActivity 4.9
- SLC1A6 (solute carrier family 1 member 6): inhibitor; biochemical pActivity 5.4; cellular pActivity 5.64
- SLC1A3 (solute carrier family 1 member 3): inhibitor; biochemical pActivity 5.0; cellular pActivity 5.68
- SLC1A2 (solute carrier family 1 member 2): inhibitor; biochemical pActivity 6.9; cellular pActivity 5.42
- FFP: biochemical pActivity 4.0
- KMT2A (lysine methyltransferase 2A): biochemical pActivity 4.4
